Organism: Saccharomyces cerevisiae S288C
Source: Gene Ontology annotations
Aspect: biological process
Evidence codes: IBA biological aspect of ancestor; IC inferred by curator; IEA electronic annotation; IGI genetic interaction; IMP mutant phenotype; IPI physical interaction

Genes annotated directly (15):
- DYN3 (dynein light intermediate chain): involved in, IMP PMID:14764870; IMP PMID:15642746
- KIP3 (tubulin-dependent ATPase KIP3): involved in, IMP PMID:9693366
- TUB1 (alpha-tubulin TUB1): involved in, IMP PMID:16582437; IEA
- NUM1 (Num1p): involved in, IMP PMID:11121446
- DYN2 (dynein light chain): involved in, IMP PMID:22213798
- JNM1 (Jnm1p): involved in, IBA
- TUB3 (alpha-tubulin TUB3): involved in, IC PMID:3540600; IEA
- NDL1 (Ndl1p): involved in, IMP PMID:15965467; IPI with PAC1 PMID:15965467
- PAC1 (Pac1p): involved in, IMP PMID:12566428
- BIM1 (microtubule-binding protein BIM1): involved in, IMP PMID:10352017; IEA
- DYN1 (dynein heavy chain): involved in, IGI with PAC11 PMID:9201714; IMP PMID:9201714; IEA
- KAR9 (Kar9p): involved in, IMP PMID:9442113; IBA
- KIP2 (Kip2p): involved in, IMP PMID:9693366
- ARP1 (actin-related protein 1): involved in, IBA
- PAC11 (dynein intermediate chain): involved in, IMP PMID:15642746; IGI with DYN1 PMID:9201714; IMP PMID:9201714

Further genes annotated to more specific terms (8):
- ARP10 (Arp10p)
- BIK1 (Bik1p)
- CIK1 (Cik1p)
- GPA1 (guanine nucleotide-binding protein subunit alpha)
- KAR3 (Kar3p)
- LDB18 (Ldb18p)
- MPS3 (Mps3p)
- NIP100 (Nip100p)

GO term: nuclear migration along microtubule
The directed movement of the nucleus along microtubules within the cell, mediated by motor proteins.
Identifier: GO:0030473
Synonyms: microtubule cytoskeleton-dependent nuclear positioning; microtubule cytoskeleton-dependent nucleus positioning; microtubule-dependent nuclear positioning; microtubule-dependent nucleus positioning; microtubule-mediated nuclear migration; nuclear migration, microtubule-mediated
Parent terms: is a nuclear migration; is a organelle transport along microtubule
Child terms with annotated genes: nuclear migration involved in conjugation with cellular fusion (6); dynein-driven meiotic oscillatory nuclear movement (5)
